microRNA set: Highly expressed in Colonic epithelial
Species: Rattus norvegicus
Database: miEAA, Cellular miRNAome Highly expressed mature

microRNAs (8):
- rno-let-7f-5p
- rno-miR-10a-5p
- rno-miR-10b-5p
- rno-miR-148a-3p
- rno-miR-192-5p
- rno-miR-21-5p
- rno-miR-22-3p
- rno-miR-375-3p
